Gene set: Transferase complex, transferring phosphorus-containing groups
Species: Homo sapiens
Database: Enrichr library Jensen COMPARTMENTS
Set type: proteins located in a subcellular compartment
Resource: http://compartments.jensenlab.org/

Genes (224):
INTS11, CCNL1, MED18, MMS19, PFKL, PHKG2, POLR2H, MNAT1, INTS3, ACVR1B, POLR3D, POLR2A, INTS4, CCNY, POLR2E, GTF2H3, CKS1B, PFKFB1, GTF2F1, MTOR, INTS5, POLR2J3, PRKAR1A, POLR1C, CCNT1,
MED14, TAF2, CDK6, PIK3R3, POLD3, GTF2E1, POLR3B, TCEA1, POLR2C, ZNF768, GTF2A1L, PRKAA2, GTF2A2, IRS1, PIK3R4, TERT, GTF2B, POLG, POLR2L, PEX2, CDK14, PIK3CG, CDKN1A, POLR3G, MYO6,
INTS10, PIK3CA, INTS9, RPRD1B, PIK3C2A, RPRD2, POLR3F, TRRAP, CCNA1, PIK3R1, INTS6, PIK3C2B, PRKAB2, CCNT2, GTF2H1, TAF4B, PRKAR2A, PRKAG1, SESN2, TAF13, PRKAG3, NRBF2, CCNH, PYDC1, CCNC,
CTR9, INTS7, ATG14, PRKAR1B, NEK10, TAF12, TAF9, KAT2A, POLR2J2, MCM3, CDK12, POLR1A, BCCIP, POLR1B, TBP, PIK3C3, PHKA1, TAF9B, CAB39, POLR2B, PAF1, CCND1, CKS1BP7, ULK1, POLR1E,
PIK3CB, CCNL2, POLR2K, CKS2, MED4, CDK2, RECQL5, LEO1, BECN1, GTF2F2, GTF2H4, CCNK, POLR3H, SKIC8, PRPS2, POLR3E, INTS2, TAF10, PRKAA1, POLR1F, PIK3R2, MED10, CCND2, TAF8, CCND3,
VAC14, PIK3R5, POLD4, POLR1H, IKBKG, SUPT3H, ERCC2, CHRAC1, INSR, TAF7L, TAF1, MED6, CHUK, RB1CC1, PYCARD, CCNA2, MAP3K5, POLE2, RPAP2, PRKAB1, PRKACB, MAD2L2, POLR2D, TAF3, TAF11,
CCNE1, POLA1, POLR3A, MED31, ERCC4, TGFBR2, CDK9, INTS1, CDK4, ENG, PRKACA, CTDP1, PFKM, TENT2, GTF2H5, RPRD1A, POLR3K, CDKN2D, TAF6, ERCC1, PIK3C2G, URI1, ACVR1C, INTS12, AKAP4,
POLR2J, PRKAG2, POLR3GL, POLE3, TGFBR1, ACVR1, IKBKB, CDK13, CRCP, POLD1, REV3L, ERC1, PHKA2, PRIM1, TAF5, ATG13, PRKAR2B, TAF1L, CDK7, MPPH, PRPSAP2, CCNE2, POLR2G, PPARGC1A, PHKB,
POLR2F, GTF2A1, POLR2I, TAF7, INTS8, TAF5L, RTF1, PHKG1, CDC73, POLE, CCNQ, POLE4, TBPL1, GTF2E2, POLR1G, POLR3C, POLA2, POLR1D, PIK3CD, TAF4, TADA3, GTF2H2, ERN1, POLR2M
